Organism: Homo sapiens
Source: Harmonizome dataset CCLE Cell Line Proteomics
Set type: cell line
Association: gene-cell line associations by differential expression of genes across cell lines
Measurement: protein expression by mass spectrometry

Genes (336):
MBOAT2, PARVA, PIP4P2, DDX60, SERPINA3, NAT14, MAP1LC3B2, HIRA, ARHGAP5, FZD1, SMU1, MAPK8IP3, RUFY2, GNAO1, ADCY5, NCKAP1L, COL14A1, NPTN, SMIM7, VASN, PNKD, NTM, RAB12, SUCO, CNN1,
LOXL4, MTDH, ITM2B, LSM3, ACSS3, OSBPL11, MGAT4B, UNC93B1, CDC42SE1, METTL16, PIAS4, PAX9, MTG1, WDR20, RAB3A, FKBP9, PSMD5, VPS13B, ATAD5, TMEM164, PDIA3, DNMT1, CUL7, ASXL1, RRAS2,
PRPF8, RFC3, ALDH9A1, ANTKMT, RAB4A, NDFIP1, DPY19L3, CACYBP, RAVER2, C1S, GTF2H4, DOLK, ALDH7A1, RIGI, IPO13, CEP131, CTCF, SRP9, RGPD5, MTMR12, CST6, CCDC8, CD109, AGRN, CSF1,
RABGEF1, CA12, SPTLC1, ELF1, YES1, CPD, NDUFAF4, GALE, APEH, GJA1, MCRIP1, DHTKD1, LAMA2, SYK, ADIPOR1, AFF4, ARID2, PTPN7, LMF2, EDRF1, CPNE5, CYB5R2, CSNK1A1, RBMXL1, PLEKHA6,
GID4, TPP1, TTC1, COA5, TFG, P3H1, RPL18, JADE2, PAG1, AMZ2, DNTTIP2, LMAN1, MOB1B, AAR2, TBC1D4, MAP4K5, CBFA2T2, UIMC1, PDLIM7, SSR4, COTL1, BTBD2, BOD1, CLCN3, PDP1,
EEPD1, CAND2, LIN7A, MSI1, UQCC1, CCDC6, KPNA1, HPGD, HSPBP1, RPL35, SLC35B2, RPS13, PALD1, ERP44, FAF1, TGFB1, PLD3, NMT1, ITGA1, CUX1, RPL36, PLCG1, MPHOSPH8, NHLRC2, MORF4L1,
IVD, CTIF, AP3M2, PSMD13, DDX41, MALSU1, FNBP1L, INPP5A, DCUN1D4, THEM6, PURA, IKBIP, CIC, NPRL2, VPS8, CYB5R4, EVI2B, CCL13, ABT1, STXBP4, GLCE, MLEC, MYL12A, NOL8, ITPRIP,
LARP4B, SGCE, ARF4, RAI14, BET1L, DPM3, SEC23A, SMC1B, PABPN1, BIN3, SPAG9, CFL2, NOTCH1, EPHX1, NUDT9, LRP6, PAGR1, KMT5A, COMTD1, FAM168A, EPB41, RASSF8, EVPL, CDC42EP3, PDCD11,
IGF2BP3, AGPAT5, CDH13, MGAT1, MYO5B, ARHGAP12, HMOX2, NCEH1, PLEK2, TANC2, L3HYPDH, TAOK1, FANCA, MMP1, HYCC2, CBX3, DAD1, ANKHD1, TMPO, CDCA7, TMEM87A, GOLM1, SEC13, WASH2P, BTF3L4,
UBXN2B, MRPS17, EVI5, RARS1, DHX30, MYH11, RELB, NACA, RRAS, CGREF1, SGCD, CCNDBP1, MED22, NFIB, DNM1L, FBXO45, MYO9A, ARPC5L, USP38, AMOTL1, ARCN1, OIP5, DENND6A, ARSL, BTBD1,
ADCY6, MSANTD2, MDH1, ZNHIT2, LIMD1, ARF3, PSMD8, INO80E, DNAJC16, DDI2, HSPA4L, SUCLG1, TRIOBP, SPINT1, NPTXR, NXT2, P4HA2, PCDHB2, CROCC, RPL30, TBL1XR1, NDUFAF6, GFER, RPL36AL, TNFAIP2,
SNRPE, PRPF19, NCOA1, NDUFC1, STT3B, HMGCL, CRACDL, DST, NAPRT, ARSD, CEP170, PRUNE2, SNAP23, ARRB1, RIOK2, EFHB, DNAJC5, CCDC92, CFI, TK1, SALL1, TUBGCP3, SRP14, RNF149, ERO1A,
PKP3, INIP, CRYL1, ATM, ARMC10, H2AC18, RAB4B, EML2, TBC1D10A, PPME1, PUF60, PPP6C, JUP, EIF2S3, TMEM237, NDUFB5, ARHGAP31, DTNB, PYGB, SLC2A1, MRPL19, CSNK2A1, MPDU1, RBM45, SELENBP1,
RTN2, RRP8, TRAK2, SLC7A6, PRKAG1, GAS7, RAD51C, RPL27, CNNM2, KPNA6, SPOCK1

Set: KMS11_HAEMATOPOIETIC_AND_LYMPHOID_TISSUE
Plasma Cell Myeloma cell line (Cancer Cell Line Encyclopedia)
Link: https://depmap.org/portal/cell_line/KMS11_HAEMATOPOIETIC_AND_LYMPHOID_TISSUE
